autosomal dominant intellectual developmental disorder 3
Rattus norvegicus, Rat Genome Database disease ontology annotations

An autosomal dominant intellectual developmental disorder that has material basis in an autosomal dominant mutation of the CDH15 gene on chromosome 16q24.3.

Identifier: DOID:0070033
Synonyms: autosomal dominant mental retardation 3; autosomal dominant non-syndromic intellectual disability 3; CDH15-RELATED CONDITION; INTELLECTUAL DISABILITY, AUTOSOMAL DOMINANT 3; MRD3
Parent terms: is a autosomal dominant intellectual developmental disorder
Evidence codes: ISO sequence orthology

Genes annotated directly (1):
- Cdh15 (cadherin 15): ISO from CTD; ISO from OMIM; ISO from ClinVar PMID:18414213
